ACE inhibitor pathway
Rattus norvegicus, Wikipathways, Enrichment Map gene sets

Identifier: WP557

Genes (9):
Ace, Agt, Agtr1b, Agtr2, Bdkrb2, Kng2, Kng2l1, Nos3, Ren
